alar plate midbrain region (part 2 of 2)
Danio rerio, Alliance of Genome Resources curated wild-type expression

Portion of tissue that is ventrolateral to the roof plate and part of the midbrain.

Identifier: ZFA:0001357
Parent terms: is a anatomical entity; is a portion of tissue; part of midbrain neural tube
Aspect: zebrafish anatomy

Genes expressed here, continued:
- nap1l4a: (Segmentation:20-25 somites, RNA in situ); (Pharyngula:Prim-5, RNA in situ); 1 more
- naprt (nicotinate phosphoribosyltransferase): (Pharyngula:Prim-5, RNA in situ); (Segmentation:20-25 somites, RNA in situ); 1 more
- nat10: (Pharyngula:Prim-5, RNA in situ); (Segmentation:20-25 somites, RNA in situ); 1 more
- ndst2b (N-deacetylase/N-sulfotransferase (heparan glucosaminyl) 2b): (Segmentation:14-19 somites, RNA in situ) PMID:25767878
- ndufa10: (Segmentation:26+ somites, RNA in situ); (Pharyngula:Prim-5, RNA in situ); 1 more
- ndufa2: (Pharyngula:Prim-5, RNA in situ); (Segmentation:20-25 somites, RNA in situ); 1 more
- ndufa7: (Segmentation:26+ somites, RNA in situ); (Pharyngula:Prim-5, RNA in situ); 1 more
- ndufa8 (NADH:ubiquinone oxidoreductase subunit A8): (Segmentation:20-25 somites, RNA in situ); (Pharyngula:Prim-5, RNA in situ); 1 more
- ndufa9a: (Pharyngula:Prim-5, RNA in situ); (Segmentation:26+ somites, RNA in situ); 1 more
- ndufb10: (Pharyngula:Prim-5, RNA in situ); (Segmentation:20-25 somites, RNA in situ); 1 more
- ndufb11: (Segmentation:26+ somites, RNA in situ); (Pharyngula:Prim-5, RNA in situ); 1 more
- ndufb6: (Segmentation:20-25 somites, RNA in situ); (Pharyngula:Prim-5, RNA in situ); 1 more
- ndufv1: (Pharyngula:Prim-5, RNA in situ); (Segmentation:26+ somites, RNA in situ); 1 more
- ndufv2: (Pharyngula:Prim-5, RNA in situ); (Segmentation:20-25 somites, RNA in situ); 1 more
- neurog1: (Segmentation:26+ somites, RNA in situ); (Pharyngula:Prim-5, RNA in situ); 1 more
- ngfb: (Segmentation:20-25 somites, RNA in situ); (Pharyngula:Prim-5, RNA in situ); 1 more
- nherf1a: (Segmentation:26+ somites, RNA in situ); (Pharyngula:Prim-5, RNA in situ); 1 more
- nifk: (Segmentation:26+ somites, RNA in situ); (Pharyngula:Prim-5, RNA in situ); 1 more
- nip7: (Pharyngula:Prim-5, RNA in situ); (Segmentation:26+ somites, RNA in situ); 1 more
- nipsnap3a: (Segmentation:20-25 somites, RNA in situ); (Segmentation:26+ somites, RNA in situ); 1 more
- nle1: (Segmentation:26+ somites, RNA in situ); (Pharyngula:Prim-5, RNA in situ); 1 more
- nmd3: (Segmentation:20-25 somites, RNA in situ); (Segmentation:26+ somites, RNA in situ); 1 more
- noc3l: (Segmentation:26+ somites, RNA in situ); (Pharyngula:Prim-5, RNA in situ); 1 more
- noc4l: (Segmentation:26+ somites, RNA in situ); (Segmentation:20-25 somites, RNA in situ); 1 more
- nop14: (Segmentation:26+ somites, RNA in situ); (Segmentation:20-25 somites, RNA in situ); 1 more
- nop2: (Segmentation:20-25 somites, RNA in situ); (Pharyngula:Prim-5, RNA in situ); 1 more
- npm1a: (Segmentation:20-25 somites, RNA in situ); (Pharyngula:Prim-5, RNA in situ); 1 more
- npm3: (Segmentation:26+ somites, RNA in situ); (Pharyngula:Prim-5, RNA in situ); 1 more
- nr2e1: (Segmentation:20-25 somites, RNA in situ); (Segmentation:26+ somites, RNA in situ); 1 more
- nr2f2: (Segmentation:20-25 somites, RNA in situ); (Segmentation:26+ somites, RNA in situ); 1 more
- nsmce4a: (Pharyngula:Prim-5, RNA in situ); (Segmentation:26+ somites, RNA in situ); 1 more
- nup43: (Segmentation:26+ somites, RNA in situ); (Pharyngula:Prim-5, RNA in situ); 1 more
- olfm2a: (Segmentation:26+ somites, RNA in situ) PMID:18037275
- olig4: (Pharyngula:Prim-5, RNA in situ) PMID:22473338
- onecutl (one cut domain, family member, like): (Segmentation:26+ somites, RNA in situ); (Segmentation:20-25 somites, RNA in situ); 1 more
- otulina: (Pharyngula:Prim-5, RNA in situ); (Segmentation:20-25 somites, RNA in situ); 1 more
- otx1: (Segmentation:26+ somites, RNA in situ); (Segmentation:20-25 somites, RNA in situ); 1 more
- p4ha3: (Segmentation:26+ somites, RNA in situ); (Segmentation:20-25 somites, RNA in situ); 1 more
- pa2g4a: (Segmentation:20-25 somites, RNA in situ); (Pharyngula:Prim-5, RNA in situ); 1 more
- pabpc1b: (Segmentation:26+ somites, RNA in situ); (Pharyngula:Prim-5, RNA in situ); 1 more
- paics: (Pharyngula:Prim-5, RNA in situ); (Segmentation:20-25 somites, RNA in situ); 1 more
- pald1a: (Segmentation:20-25 somites, RNA in situ); (Pharyngula:Prim-5, RNA in situ); 1 more
- pals1a: (Segmentation:14-19 somites, immunohistochemistry) PMID:19470582
- park7: (Segmentation:20-25 somites, RNA in situ); (Segmentation:26+ somites, RNA in situ); 1 more
- pawr: (Segmentation:20-25 somites, RNA in situ); (Pharyngula:Prim-5, RNA in situ); 1 more
- pax7a: (Pharyngula:Prim-5, RNA in situ) PMID:17215296; (Segmentation:14-19 somites, RNA in situ) PMID:17215296
- pbdc1: (Segmentation:26+ somites, RNA in situ); (Segmentation:20-25 somites, RNA in situ); 1 more
- pcca: (Pharyngula:Prim-5, RNA in situ); (Segmentation:26+ somites, RNA in situ); 1 more
- pccb (propionyl-CoA carboxylase subunit beta): (Segmentation:26+ somites, RNA in situ); (Pharyngula:Prim-5, RNA in situ); 1 more
- pck1 (phosphoenolpyruvate carboxykinase 1 (soluble)): (Segmentation:20-25 somites, RNA in situ); (Segmentation:26+ somites, RNA in situ); 1 more
- pcna: (Segmentation:26+ somites, RNA in situ); (Pharyngula:Prim-5, RNA in situ); 1 more
- pdcd11: (Segmentation:20-25 somites, RNA in situ); (Segmentation:26+ somites, RNA in situ); 1 more
- pdha1a: (Segmentation:20-25 somites, RNA in situ); (Segmentation:26+ somites, RNA in situ); 1 more
- pdhb: (Segmentation:26+ somites, RNA in situ); (Segmentation:20-25 somites, RNA in situ); 1 more
- pdia5: (Segmentation:20-25 somites, RNA in situ); (Segmentation:26+ somites, RNA in situ); 1 more
- pdss1: (Pharyngula:Prim-5, RNA in situ); (Segmentation:20-25 somites, RNA in situ); 1 more
- pes1: (Segmentation:26+ somites, RNA in situ); (Segmentation:20-25 somites, RNA in situ); 1 more
- phb1: (Segmentation:26+ somites, RNA in situ); (Segmentation:20-25 somites, RNA in situ); 1 more
- phb2b: (Pharyngula:Prim-5, RNA in situ); (Segmentation:26+ somites, RNA in situ); 1 more
- pinx1: (Segmentation:26+ somites, RNA in situ); (Pharyngula:Prim-5, RNA in situ); 1 more
- pitx2: (Hatching:Pec-fin, RNA in situ) PMID:18486365; (Segmentation:26+ somites, RNA in situ) PMID:18486365; 7 more
- plk1: (Segmentation:20-25 somites, RNA in situ); (Pharyngula:Prim-5, RNA in situ); 1 more
- pmpca: (Segmentation:20-25 somites, RNA in situ); (Segmentation:26+ somites, RNA in situ); 1 more
- pola1: (Segmentation:26+ somites, RNA in situ); (Segmentation:20-25 somites, RNA in situ); 1 more
- pole3 (polymerase (DNA directed), epsilon 3 (p17 subunit)): (Segmentation:26+ somites, RNA in situ); (Segmentation:20-25 somites, RNA in situ); 1 more
- polr1a: (Segmentation:20-25 somites, RNA in situ); (Segmentation:26+ somites, RNA in situ); 1 more
- polr1b: (Segmentation:20-25 somites, RNA in situ); (Segmentation:26+ somites, RNA in situ); 1 more
- polr3gla: (Segmentation:20-25 somites, RNA in situ); (Pharyngula:Prim-5, RNA in situ); 1 more
- ppan: (Segmentation:26+ somites, RNA in situ); (Pharyngula:Prim-5, RNA in situ); 1 more
- ppat: (Segmentation:20-25 somites, RNA in situ); (Segmentation:26+ somites, RNA in situ); 1 more
- ppm1g: (Segmentation:26+ somites, RNA in situ); (Pharyngula:Prim-5, RNA in situ); 1 more
- ppp1r13ba: (Pharyngula:Prim-5, RNA in situ); (Segmentation:20-25 somites, RNA in situ); 1 more
- pprc1: (Pharyngula:Prim-5, RNA in situ); (Segmentation:26+ somites, RNA in situ); 1 more
- prdx2: (Segmentation:20-25 somites, RNA in situ); (Segmentation:26+ somites, RNA in situ); 1 more
- prdx3: (Segmentation:20-25 somites, RNA in situ); (Pharyngula:Prim-5, RNA in situ); 1 more
- prdx4: (Pharyngula:Prim-5, RNA in situ); (Segmentation:26+ somites, RNA in situ); 1 more
- prdx5 (peroxiredoxin 5): (Segmentation:20-25 somites, RNA in situ); (Pharyngula:Prim-5, RNA in situ); 1 more
- prdx6: (Segmentation:20-25 somites, RNA in situ); (Pharyngula:Prim-5, RNA in situ); 1 more
- prelid3b: (Pharyngula:Prim-5, RNA in situ); (Segmentation:20-25 somites, RNA in situ); 1 more
- prps1a: (Pharyngula:Prim-5, RNA in situ); (Segmentation:26+ somites, RNA in situ); 1 more
- pth2 (parathyroid hormone 2): (Segmentation:20-25 somites, RNA in situ); (Pharyngula:Prim-5, RNA in situ); 1 more
- ptp4a3a: (Segmentation:20-25 somites, RNA in situ); (Segmentation:26+ somites, RNA in situ); 1 more
- ptpn12: (Segmentation:20-25 somites, RNA in situ); (Pharyngula:Prim-5, RNA in situ); 1 more
- pum3: (Segmentation:26+ somites, RNA in situ); (Segmentation:20-25 somites, RNA in situ); 1 more
- pwp2h: (Segmentation:20-25 somites, RNA in situ); (Pharyngula:Prim-5, RNA in situ); 1 more
- rab3c: (Segmentation:26+ somites, RNA in situ); (Segmentation:20-25 somites, RNA in situ); 1 more
- rcc1: (Segmentation:20-25 somites, RNA in situ); (Pharyngula:Prim-5, RNA in situ); 1 more
- rcl1: (Pharyngula:Prim-5, RNA in situ); (Segmentation:20-25 somites, RNA in situ); 1 more
- rfc2: (Segmentation:20-25 somites, RNA in situ); (Segmentation:26+ somites, RNA in situ); 1 more
- rfc3: (Pharyngula:Prim-5, RNA in situ); (Segmentation:26+ somites, RNA in situ); 1 more
- rfc4: (Pharyngula:Prim-5, RNA in situ); (Segmentation:20-25 somites, RNA in situ); 1 more
- rnaseh2b: (Segmentation:20-25 somites, RNA in situ); (Pharyngula:Prim-5, RNA in situ); 1 more
- romo1: (Segmentation:26+ somites, RNA in situ); (Pharyngula:Prim-5, RNA in situ); 1 more
- rorab: (Segmentation:14-19 somites, RNA in situ) PMID:17685489; (Segmentation:26+ somites, RNA in situ); 2 more
- rorb: (Pharyngula:Prim-5, RNA in situ); (Segmentation:26+ somites, RNA in situ); 1 more
- rorca: (Pharyngula:Prim-5, RNA in situ); (Segmentation:26+ somites, RNA in situ); 1 more
- rpa3: (Segmentation:26+ somites, RNA in situ); (Segmentation:20-25 somites, RNA in situ); 1 more
- rpap3: (Segmentation:20-25 somites, RNA in situ); (Segmentation:26+ somites, RNA in situ); 1 more
- rpf2: (Pharyngula:Prim-5, RNA in situ); (Segmentation:26+ somites, RNA in situ); 1 more
- rpl7l1: (Pharyngula:Prim-5, RNA in situ); (Segmentation:20-25 somites, RNA in situ); 1 more
- rps17: (Segmentation:26+ somites, RNA in situ); (Pharyngula:Prim-5, RNA in situ); 1 more
- rrm1 (ribonucleotide reductase M1 polypeptide): (Segmentation:20-25 somites, RNA in situ); (Segmentation:26+ somites, RNA in situ); 1 more
- rrp1: (Segmentation:20-25 somites, RNA in situ); (Pharyngula:Prim-5, RNA in situ); 1 more
- rrp12: (Segmentation:20-25 somites, RNA in situ); (Pharyngula:Prim-5, RNA in situ); 1 more
- rrp36: (Segmentation:26+ somites, RNA in situ); (Pharyngula:Prim-5, RNA in situ); 1 more
- sardh (sarcosine dehydrogenase): (Pharyngula:Prim-5, RNA in situ); (Segmentation:26+ somites, RNA in situ); 1 more
- sars1: (Segmentation:26+ somites, RNA in situ); (Segmentation:20-25 somites, RNA in situ); 1 more
- sb:cb100: (Segmentation:20-25 somites, RNA in situ); (Pharyngula:Prim-5, RNA in situ); 1 more
- sb:cb11: (Segmentation:20-25 somites, RNA in situ); (Segmentation:26+ somites, RNA in situ); 1 more
- sb:cb215: (Segmentation:20-25 somites, RNA in situ); (Segmentation:26+ somites, RNA in situ); 1 more
- sb:cb226: (Pharyngula:Prim-5, RNA in situ); (Segmentation:20-25 somites, RNA in situ); 1 more
- sb:cb439: (Segmentation:26+ somites, RNA in situ); (Segmentation:20-25 somites, RNA in situ); 1 more
- sb:cb592: (Pharyngula:Prim-5, RNA in situ); (Segmentation:20-25 somites, RNA in situ); 1 more
- sb:cb597: (Pharyngula:Prim-5, RNA in situ); (Segmentation:20-25 somites, RNA in situ); 1 more
- sb:cb846: (Pharyngula:Prim-5, RNA in situ); (Segmentation:26+ somites, RNA in situ); 1 more
- sb:eu285: (Pharyngula:Prim-5, RNA in situ); (Segmentation:20-25 somites, RNA in situ); 1 more
- sb:eu709: (Segmentation:26+ somites, RNA in situ); (Segmentation:20-25 somites, RNA in situ); 1 more
- scarb2a: (Segmentation:26+ somites, RNA in situ); (Segmentation:20-25 somites, RNA in situ); 1 more
- sdha (succinate dehydrogenase complex, subunit A, flavoprotein (Fp)): (Segmentation:26+ somites, RNA in situ); (Pharyngula:Prim-5, RNA in situ); 1 more
- sdhb: (Pharyngula:Prim-5, RNA in situ); (Segmentation:26+ somites, RNA in situ); 1 more
- sec13: (Segmentation:26+ somites, RNA in situ); (Segmentation:20-25 somites, RNA in situ); 1 more
- sec31a: (Pharyngula:Prim-5, RNA in situ); (Segmentation:26+ somites, RNA in situ); 1 more
- selenoh: (Pharyngula:Prim-5, RNA in situ); (Segmentation:20-25 somites, RNA in situ); 1 more
- selenot1a (selenoprotein T, 1a): (Segmentation:20-25 somites, RNA in situ); (Pharyngula:Prim-5, RNA in situ); 1 more
- selenot1b: (Segmentation:26+ somites, RNA in situ); (Pharyngula:Prim-5, RNA in situ); 1 more
- sema3aa: (Segmentation:14-19 somites, RNA in situ) PMID:10386838
- sema6d: (Segmentation:26+ somites, RNA in situ); (Segmentation:20-25 somites, RNA in situ); 1 more
- sephs3: (Segmentation:26+ somites, RNA in situ); (Segmentation:20-25 somites, RNA in situ); 1 more
- setd6: (Pharyngula:Prim-5, RNA in situ); (Segmentation:20-25 somites, RNA in situ); 1 more
- sgca: (Segmentation:26+ somites, RNA in situ); (Segmentation:20-25 somites, RNA in situ); 1 more
- shcbp1: (Pharyngula:Prim-5, RNA in situ); (Segmentation:26+ somites, RNA in situ); 1 more
- shmt1: (Pharyngula:Prim-5, RNA in situ); (Segmentation:26+ somites, RNA in situ); 1 more
- si:ch211-204c21.1: (Segmentation:20-25 somites, RNA in situ); (Pharyngula:Prim-5, RNA in situ); 1 more
- si:dkey-237h12.3 (si:dkey-237h12.3): (Pharyngula:Prim-5, RNA in situ); (Segmentation:20-25 somites, RNA in situ); 1 more
- si:dkey-85k7.7: (Pharyngula:Prim-5, RNA in situ); (Segmentation:20-25 somites, RNA in situ); 1 more
- skp2: (Segmentation:20-25 somites, RNA in situ); (Segmentation:26+ somites, RNA in situ); 1 more
- slbp: (Segmentation:26+ somites, RNA in situ); (Pharyngula:Prim-5, RNA in situ); 1 more
- slc11a2: (Segmentation:26+ somites, RNA in situ); (Segmentation:20-25 somites, RNA in situ); 1 more
- slc16a1b: (Pharyngula:Prim-5, RNA in situ); (Segmentation:20-25 somites, RNA in situ); 1 more
- slc1a4: (Segmentation:26+ somites, RNA in situ); (Pharyngula:Prim-5, RNA in situ); 1 more
- slc25a12: (Segmentation:20-25 somites, RNA in situ); (Pharyngula:Prim-5, RNA in situ); 1 more
- slc25a16: (Segmentation:20-25 somites, RNA in situ); (Pharyngula:Prim-5, RNA in situ); 1 more
- slc25a3a: (Segmentation:20-25 somites, RNA in situ); (Pharyngula:Prim-5, RNA in situ); 1 more
- slc2a12: (Segmentation:20-25 somites, RNA in situ); (Pharyngula:Prim-5, RNA in situ); 1 more
- slc38a5b: (Pharyngula:Prim-5, RNA in situ); (Segmentation:26+ somites, RNA in situ); 1 more
- slc4a2b: (Segmentation:20-25 somites, RNA in situ); (Pharyngula:Prim-5, RNA in situ); 1 more
- slc52a3-2b: (Pharyngula:Prim-5, RNA in situ); (Segmentation:26+ somites, RNA in situ); 1 more
- slco1d1: (Segmentation:26+ somites, RNA in situ); (Segmentation:20-25 somites, RNA in situ); 1 more
- slirp: (Pharyngula:Prim-5, RNA in situ); (Segmentation:26+ somites, RNA in situ); 1 more
- smad7: (Segmentation:20-25 somites, RNA in situ); (Segmentation:26+ somites, RNA in situ); 1 more
- smurf1: (Segmentation:20-25 somites, RNA in situ); (Pharyngula:Prim-5, RNA in situ); 1 more
- snu13b: (Pharyngula:Prim-5, RNA in situ); (Segmentation:26+ somites, RNA in situ); 1 more
- snx15: (Segmentation:26+ somites, RNA in situ); (Segmentation:20-25 somites, RNA in situ); 1 more
- sox3: (Segmentation:20-25 somites, RNA in situ); (Pharyngula:Prim-5, RNA in situ); 1 more
- spout1: (Segmentation:26+ somites, RNA in situ); (Segmentation:20-25 somites, RNA in situ); 1 more
- suclg1: (Segmentation:26+ somites, RNA in situ); (Segmentation:20-25 somites, RNA in situ); 1 more
- surf6: (Pharyngula:Prim-5, RNA in situ); (Segmentation:26+ somites, RNA in situ); 1 more
- tars1 (threonyl-tRNA synthetase 1): (Segmentation:26+ somites, RNA in situ); (Segmentation:20-25 somites, RNA in situ); 1 more
- tatdn1: (Segmentation:14-19 somites, RNA in situ) PMID:23187801
- tenm3: (Pharyngula:Prim-5, RNA in situ); (Segmentation:20-25 somites, RNA in situ); 1 more
- tfb2m: (Pharyngula:Prim-5, RNA in situ); (Segmentation:26+ somites, RNA in situ); 1 more
- tfdp1b: (Segmentation:26+ somites, RNA in situ); (Pharyngula:Prim-5, RNA in situ); 1 more
- thumpd3: (Segmentation:20-25 somites, RNA in situ); (Pharyngula:Prim-5, RNA in situ); 1 more
- timcc: (Segmentation:26+ somites, RNA in situ); (Pharyngula:Prim-5, RNA in situ); 1 more
- timm10: (Segmentation:20-25 somites, RNA in situ); (Segmentation:26+ somites, RNA in situ); 1 more
- tiparp: (Pharyngula:Prim-5, RNA in situ); (Segmentation:20-25 somites, RNA in situ); 1 more
- tipin: (Segmentation:26+ somites, RNA in situ); (Segmentation:20-25 somites, RNA in situ); 1 more
- tjp1a: (Segmentation:20-25 somites, immunohistochemistry) PMID:19470582; (Segmentation:14-19 somites, immunohistochemistry) PMID:19470582
- tk1: (Segmentation:26+ somites, RNA in situ); (Pharyngula:Prim-5, RNA in situ); 1 more
- tktb: (Segmentation:26+ somites, RNA in situ); (Segmentation:20-25 somites, RNA in situ); 1 more
- tma7: (Pharyngula:Prim-5, RNA in situ); (Segmentation:20-25 somites, RNA in situ); 1 more
- tomm20a: (Segmentation:26+ somites, RNA in situ); (Segmentation:20-25 somites, RNA in situ); 1 more
- tomm34: (Segmentation:20-25 somites, RNA in situ); (Pharyngula:Prim-5, RNA in situ); 1 more
- tomm70: (Segmentation:20-25 somites, RNA in situ); (Segmentation:26+ somites, RNA in situ); 1 more
- tpm3: (Segmentation:26+ somites, RNA in situ); (Pharyngula:Prim-5, RNA in situ); 1 more
- tpst1: (Segmentation:26+ somites, RNA in situ); (Segmentation:20-25 somites, RNA in situ); 1 more
- tslig1: (Segmentation:26+ somites, RNA in situ); (Pharyngula:Prim-5, RNA in situ); 1 more
- ttc27: (Pharyngula:Prim-5, RNA in situ); (Segmentation:20-25 somites, RNA in situ); 1 more
- ttll4: (Segmentation:26+ somites, RNA in situ); (Pharyngula:Prim-5, RNA in situ); 1 more
- tufm: (Pharyngula:Prim-5, RNA in situ); (Segmentation:26+ somites, RNA in situ); 1 more
- tyms: (Pharyngula:Prim-5, RNA in situ); (Segmentation:26+ somites, RNA in situ); 1 more
- umps: (Segmentation:26+ somites, RNA in situ); (Pharyngula:Prim-5, RNA in situ); 1 more
- uqcrb: (Segmentation:20-25 somites, RNA in situ); (Pharyngula:Prim-5, RNA in situ); 1 more
- uqcrfs1: (Pharyngula:Prim-5, RNA in situ); (Segmentation:20-25 somites, RNA in situ); 1 more
- utp23: (Segmentation:20-25 somites, RNA in situ); (Pharyngula:Prim-5, RNA in situ); 1 more
- utp4: (Pharyngula:Prim-5, RNA in situ); (Segmentation:20-25 somites, RNA in situ); 1 more
- vbp1: (Segmentation:20-25 somites, RNA in situ); (Segmentation:26+ somites, RNA in situ); 1 more
- wdr3: (Segmentation:26+ somites, RNA in situ); (Pharyngula:Prim-5, RNA in situ); 1 more
- wdr46 (WD repeat domain 46): (Pharyngula:Prim-5, RNA in situ); (Segmentation:26+ somites, RNA in situ); 1 more
- wdr75: (Segmentation:26+ somites, RNA in situ); (Segmentation:20-25 somites, RNA in situ); 1 more
- wnt1 (wingless-type MMTV integration site family, member 1): (Segmentation:10-13 somites, RNA in situ) PMID:17678853; (Segmentation:14-19 somites, RNA in situ) PMID:17678853; 1 more
- wnt3a: (Segmentation:14-19 somites, RNA in situ) PMID:17678853; (Segmentation:14-19 somites, RNA in situ) PMID:17215296; 1 more
- wnt4: (Segmentation:26+ somites, RNA in situ); (Segmentation:20-25 somites, RNA in situ); 2 more
- xpo4: (Segmentation:26+ somites, RNA in situ); (Pharyngula:Prim-5, RNA in situ); 1 more
- yars1: (Segmentation:26+ somites, RNA in situ); (Pharyngula:Prim-5, RNA in situ); 1 more
- zbtb2b: (Segmentation:20-25 somites, RNA in situ); (Segmentation:26+ somites, RNA in situ); 1 more
- zfp36l1a: (Pharyngula:Prim-5, RNA in situ); (Segmentation:26+ somites, RNA in situ); 1 more
- zgc:101858 (zgc:101858): (Pharyngula:Prim-5, RNA in situ); (Segmentation:26+ somites, RNA in situ); 1 more
- zgc:112052: (Segmentation:26+ somites, RNA in situ); (Segmentation:20-25 somites, RNA in situ); 1 more
- zgc:77225: (Segmentation:26+ somites, RNA in situ); (Segmentation:20-25 somites, RNA in situ); 1 more
- zhx3a: (Segmentation:20-25 somites, RNA in situ); (Pharyngula:Prim-5, RNA in situ); 1 more
- zic2a: (Segmentation:20-25 somites, RNA in situ); (Segmentation:14-19 somites, RNA in situ) PMID:19470582; 4 more
- znf503: (Segmentation:20-25 somites, RNA in situ); (Pharyngula:Prim-5, RNA in situ); 1 more
- zp2.6: (Segmentation:20-25 somites, RNA in situ); (Pharyngula:Prim-5, RNA in situ); 1 more
